negative regulation of fibroblast apoptotic process
Sus scrofa, Gene Ontology annotations

Any process that stops, prevents or reduces the frequency, rate or extent of fibroblast apoptotic process.

Identifier: GO:2000270
Parent terms: is a negative regulation of apoptotic process; is a regulation of fibroblast apoptotic process
Regulates: negatively regulates fibroblast apoptotic process
Aspect: biological process
Evidence codes: IEA electronic annotation

Genes annotated directly (2):
- GAS6 (growth arrest specific 6): involved in, IEA
- SFRP1 (secreted frizzled related protein 1): involved in, IEA
